# Rfc complex atpases (RFC-ATPASE)

Organism: Drosophila melanogaster
Source: FlyBase gene groups

Members (8):
CG8142, elg1, cutlet, RfC38, Gnf1, Rad17, RfC3, RfC4

Identifier: FBgg0001580
Parent terms: subgroup of Atpases (ATPASE)
